early endosome membrane
Homo sapiens, Harmonizome dataset GO Cellular Component Annotations 2023

The lipid bilayer surrounding an early endosome. (Gene Ontology, GO_0031901)

Link: http://amigo.geneontology.org/amigo/term/GO:0031901
Set type: cellular component
Association: gene-cellular component associations from curated gene annotations
Measurement: association by literature curation

Genes (117):
ABCB6 ANXA1 ATP11B ATP13A3 ATP13A4 ATP7A ATP9A B2M BAIAP3 BOK CAV1 CD207 CD274 CD8B CDC50A CLIP3 CLN3 CMTM6 DAGLA DKK1 DNAJC13 DOP1B EGFR EHD1 ENTREP1
EPHA4 EPHB1 FCGR1A FCGR1BP FIG4 FZD5 GGA1 GGA2 GGA3 GRIA1 HFE HLA-A HLA-B HLA-C HLA-E HLA-F HLA-G IFITM3 KCNH1 KIR2DL4 KREMEN2 LAMP5 LDLRAD4 LITAF LLGL1
LRP6 MARCHF1 MARCHF8 MON2 MR1 MTMR4 NEU3 NSG1 OCRL OR51E2 OSBPL6 PI4K2A PI4K2B PIKFYVE PLA2G4E PLD3 PMEPA1 RAB14 RAB21 RAB31 RAB4A RAB5A RAB5B RAB5C RABEP1
RABGEF1 RUFY1 SLC30A10 SLC31A1 SLC39A14 SLC9A6 SNX1 SNX12 SNX20 SNX21 SNX3 SNX4 SNX5 SNX6 SNX8 SPHK1 SYNDIG1 TBC1D3F TMEM163 TMEM184A TPCN1 UBXN6 VAC14 VPS33B VTI1B
WASH2P WASH3P WASH4P WASH6P WASHC1 WASHC2A WASHC2C WASHC3 WASHC4 WASHC5 WDR81 WDR91 WLS WNT3A ZFYVE16 ZFYVE28 ZFYVE9
